Relations of Homo sapiens PSTPIP2 in MSigDB transcription factor motif sets, through Pathway Commons

PSTPIP2 has its expression controlled by STAT6.